GO term: transforming growth factor beta1 production
Species: Macaca mulatta
Database: Gene Ontology annotations
Description: The appearance of transforming growth factor-beta1 due to biosynthesis or secretion following a cellular stimulus, resulting in an increase in its intracellular or extracellular levels.
Identifier: GO:0032905
Synonyms: TGF-B1 production; TGFB1 production; transforming growth factor-beta1 production
Parent terms: is a transforming growth factor beta production
Aspect: biological process
Evidence codes: IEA electronic annotation

Genes annotated directly (2):
- FOSL2 (FOS like 2, AP-1 transcription factor subunit): involved in, IEA
- JUN (Jun proto-oncogene, AP-1 transcription factor subunit): involved in, IEA
